# abnormal epidermal pigmentation

Organism: Mus musculus
Source: Mouse Genome Informatics, Mammalian Phenotype annotations of single-gene genotypes

anomaly in the coloration of the epidermal layer of the skin due to changes in the amount, shape, or distribution of cells producing pigment

Genes whose perturbation gives this phenotype (7):
- Adamts9 (ADAM metallopeptidase with thrombospondin type 1 motif 9): Adamts9<Mhdaund4>/Adamts9<+> PMID:29781574; Adamts9<Mhdaund3>/Adamts9<+> PMID:29781574
- Gnaq (guanine nucleotide binding protein, alpha q polypeptide): Gnaq<M1J>/Gnaq<+> PMID:26763459
- Ikbkg (inhibitor of kappaB kinase gamma): Ikbkg<tm1Mpa>/Ikbkg<+> PMID:10911992
- Myo5a (myosin VA): Myo5a<tm1a(KOMP)Wtsi>/Myo5a<tm1a(KOMP)Wtsi> PMID:24721909
- Rps19 (ribosomal protein S19): Rps19<Mhdadsk3>/Rps19<+> PMID:18641651
- Rps20 (ribosomal protein S20): Rps20<Mhdadsk4>/Rps20<+> PMID:18641651
- Slc24a5 (solute carrier family 24, member 5): Slc24a5<tm1Lex>/Slc24a5<tm1Lex> PMID:18424845

Further genes annotated to more specific terms (3):
Bace2 Ece1 Lmna

Identifier: MP:0009387
Parent terms: is a abnormal skin pigmentation
Child terms with annotated genes: abnormal epidermal melanocyte morphology (4)
